Organism: Mus musculus
Source: singleCellBase
Tissue: Skin

Markers, PMID 32453712 (4):
Cd207, Itgam, Itgax, Xcr1

Cell type: Antigen-presenting cells (APC), Skin
Papers: A transcriptomic map of murine and human alopecia areata
